Organism: Danio rerio
Source: Alliance of Genome Resources disease annotations
Evidence codes: IEA electronic annotation

Associated genes (15):
- dre-mir-21-1 (microRNA 21-1): marker via orthology, IEA based on MIR21 (Hsa)
- dre-mir-21-2 (microRNA 21-2): marker via orthology, IEA based on MIR21 (Hsa)
- ednrba (endothelin receptor type Ba): implicated via orthology, IEA based on Ednrb (Rno)
- ednrbb (endothelin receptor type Bb): implicated via orthology, IEA based on Ednrb (Rno)
- il10 (interleukin 10): marker via orthology, IEA based on Il10 (Rno)
- mhc1uba (major histocompatibility complex class I UBA): implicated via orthology, IEA based on HFE (Hsa)
- mhc1uma (major histocompatibility complex class I UMA): implicated via orthology, IEA based on HFE (Hsa)
- mhc1zba (major histocompatibility complex class I ZBA): implicated via orthology, IEA based on HFE (Hsa)
- mhc1zca (major histocompatibility complex class I ZCA): implicated via orthology, IEA based on HFE (Hsa)
- mhc1zda (major histocompatibility complex class I ZDA): implicated via orthology, IEA based on HFE (Hsa)
- mhc1zea (major histocompatibility complex class I ZEA): implicated via orthology, IEA based on HFE (Hsa)
- mhc1zfa (major histocompatibility complex class I ZFA): implicated via orthology, IEA based on HFE (Hsa)
- mhc1zja (major histocompatibility complex class I ZJA): implicated via orthology, IEA based on HFE (Hsa)
- ptgs2a (prostaglandin-endoperoxide synthase 2a): marker via orthology, IEA based on Ptgs2 (Rno)
- ptgs2b (prostaglandin-endoperoxide synthase 2b): marker via orthology, IEA based on Ptgs2 (Rno)

Further genes annotated to more specific terms (136):
abcc5 adrb2a ptx3b hsp70.3 slc9a3.2 chia.4 tlr4ba mpx myl9a adrb3a ptx3a adrb1 abcb11b pparab bglap ptena lmod1b hbl2 clcn2a fas nos2b ctss2.1 mif hspd1 lmod1a
ins tgfb1b tnfb cxcl8b.3 erbb3b tlr9 hbl4 gc ptenb muc2.1 cxcr3.3 cxcr3.1 il17a/f1 gstm.1 tnfrsf1a ctss2.2 gstt1a il1b si:cabz01093077.1 edn1 clca1 nos2a slc9a3.1 cxcr3.2 il17a/f3
chia.3 tgfb1a gucy2ca c5 tlr5b serpina1 adrb2b zgc:174260 lepb serpina7 sgo1 ccr11.1 mmp9 hmox1a il6 chia.1 nos1 hbba2 bglapl hspa1b hsp70l acta2 tlr5a clcn2b cd40lg
pparaa fgfr2 cftr hsp70.1 il1fma clca5.2 adrb3b muc5d gstt1b zgc:174259 erbb3a edem3 havcr2 tlx2 lta ccl38.6 ccl35.1 myl9b epx gstm.2 mylkb flna ccl38.1 nup35 myh11b
chia.2 faslg igfbp3 spry2 abcc4 lepa mylka cyp1a gclc hmox1b insb ctssl chia.5 serpina1l chrm3b si:ch211-186e20.7 zgc:113828 gucy2cb myh11a sftpba hbl1 ctss1 tnfa sftpbb il13
mbl2 chrm3a plekhg6 kita ccl35.2 slc6a14 clcn2c csf3r abcb5 igf1 rrm2b

Disease: intestinal obstruction
Any impairment, arrest, or reversal of the normal flow of INTESTINAL CONTENTS toward the ANAL CANAL.
Identifier: DOID:8437
Synonyms: intestinal obstructions
Parent terms: is a intestinal disease
Child terms with annotated genes: cystic fibrosis (121); ileus (35); intestinal volvulus (1)
